Gene set: PI(20:4(8Z,11Z,14Z,17Z)/18:1(11Z))
Species: Homo sapiens
Database: Harmonizome dataset HMDB Metabolites of Enzymes
Link: http://www.hmdb.ca/metabolites/HMDB09901
Set type: metabolite
Association: protein-metabolite associations by manual literature curation
Measurement: association by literature curation

Genes (80):
- PIK3C3 (phosphatidylinositol 3-kinase catalytic subunit type 3)
- ATP8B2 (ATPase phospholipid transporting 8B2)
- PREX1 (phosphatidylinositol-3,4,5-trisphosphate dependent Rac exchange factor 1)
- CAVIN2 (caveolae associated protein 2)
- PLCD3 (phospholipase C delta 3)
- ASAP1 (ArfGAP with SH3 domain, ankyrin repeat and PH domain 1)
- PIGU (phosphatidylinositol glycan anchor biosynthesis class U)
- TPTE2 (transmembrane phosphoinositide 3-phosphatase and tensin homolog 2)
- PIGT (phosphatidylinositol glycan anchor biosynthesis class T)
- PIK3CG (phosphatidylinositol-4,5-bisphosphate 3-kinase catalytic subunit gamma)
- PIGG (phosphatidylinositol glycan anchor biosynthesis class G (EMM blood group))
- ATP10A (ATPase phospholipid transporting 10A (putative))
- ATP10D (ATPase phospholipid transporting 10D (putative))
- PLCXD2 (phosphatidylinositol specific phospholipase C X domain containing 2)
- ATP8B4 (ATPase phospholipid transporting 8B4 (putative))
- PITPNA (phosphatidylinositol transfer protein alpha)
- PLSCR5 (phospholipid scramblase family member 5)
- PLCG1 (phospholipase C gamma 1)
- PLSCR2 (phospholipid scramblase 2)
- PLCH1 (phospholipase C eta 1)
- PLSCR1 (phospholipid scramblase 1)
- PIGQ (phosphatidylinositol glycan anchor biosynthesis class Q)
- PITPNB (phosphatidylinositol transfer protein beta)
- PLCB1 (phospholipase C beta 1)
- PLEKHA8 (pleckstrin homology domain containing A8)
- PLCZ1 (phospholipase C zeta 1)
- ATP11B (ATPase phospholipid transporting 11B (putative))
- ATP10B (ATPase phospholipid transporting 10B (putative))
- PIGN (phosphatidylinositol glycan anchor biosynthesis class N)
- PLCXD3 (phosphatidylinositol specific phospholipase C X domain containing 3)
- PIGW (phosphatidylinositol glycan anchor biosynthesis class W)
- PLSCR3 (phospholipid scramblase 3)
- ATP8A2 (ATPase phospholipid transporting 8A2)
- PLCG2 (phospholipase C gamma 2)
- PIP4P2 (phosphatidylinositol-4,5-bisphosphate 4-phosphatase 2)
- PIK3CB (phosphatidylinositol-4,5-bisphosphate 3-kinase catalytic subunit beta)
- PIGC (phosphatidylinositol glycan anchor biosynthesis class C)
- PTDSS1 (phosphatidylserine synthase 1)
- PIGZ (phosphatidylinositol glycan anchor biosynthesis class Z (Gwada blood group))
- PIGV (phosphatidylinositol glycan anchor biosynthesis class V)
- INPPL1 (inositol polyphosphate phosphatase like 1)
- PIK3CA (phosphatidylinositol-4,5-bisphosphate 3-kinase catalytic subunit alpha)
- PLCXD1 (phosphatidylinositol specific phospholipase C X domain containing 1)
- PLCE1 (phospholipase C epsilon 1)
- PLA1A (phospholipase A1 member A)
- ATP8A1 (ATPase phospholipid transporting 8A1)
- PLCB4 (phospholipase C beta 4)
- ATP8B3 (ATPase phospholipid transporting 8B3)
- ATP11A (ATPase phospholipid transporting 11A)
- ACAP1 (ArfGAP with coiled-coil, ankyrin repeat and PH domains 1)
- PLCD1 (phospholipase C delta 1)
- PLCB2 (phospholipase C beta 2)
- PIGS (phosphatidylinositol glycan anchor biosynthesis class S)
- PIGM (phosphatidylinositol glycan anchor biosynthesis class M)
- PIP4P1 (phosphatidylinositol-4,5-bisphosphate 4-phosphatase 1)
- PIGL (phosphatidylinositol glycan anchor biosynthesis class L)
- PTEN (phosphatase and tensin homolog)
- PITPNM3 (PITPNM family member 3)
- PLTP (phospholipid transfer protein)
- PLCD4 (phospholipase C delta 4)
- PITPNM2 (phosphatidylinositol transfer protein membrane associated 2)
- PITPNC1 (phosphatidylinositol transfer protein cytoplasmic 1)
- PIGA (phosphatidylinositol glycan anchor biosynthesis class A)
- PISD (phosphatidylserine decarboxylase)
- PITPNM1 (phosphatidylinositol transfer protein membrane associated 1)
- PLCH2 (phospholipase C eta 2)
- PLCB3 (phospholipase C beta 3)
- PIGH (phosphatidylinositol glycan anchor biosynthesis class H)
- PIGO (phosphatidylinositol glycan anchor biosynthesis class O)
- PTDSS2 (phosphatidylserine synthase 2)
- PIGB (phosphatidylinositol glycan anchor biosynthesis class B)
- PIGF (phosphatidylinositol glycan anchor biosynthesis class F)
- PIGY (phosphatidylinositol glycan anchor biosynthesis class Y)
- PIK3CD (phosphatidylinositol-4,5-bisphosphate 3-kinase catalytic subunit delta)
- PLSCR4 (phospholipid scramblase 4)
- PIGX (phosphatidylinositol glycan anchor biosynthesis class X)
- ATP11C (ATPase phospholipid transporting 11C (ATP11C blood group))
- ATP8B1 (ATPase phospholipid transporting 8B1)
- ATP9A (ATPase phospholipid transporting 9A)
- INPP5D (inositol polyphosphate-5-phosphatase D)
